abolished microtubule binding
Schizosaccharomyces pombe, PomBase single-locus phenotype annotations

A molecular function phenotype in which microtubule binding by a gene product (usually a protein) in a mutant does not occur. The affected gene product may be encoded by the mutated gene, or by a different gene.

Identifier: FYPO:0001944
Synonyms: microtubule binding abolished
Parent terms: is a abnormal microtubule binding

Genes whose perturbation gives this phenotype (3):
- alp7 (kinetochore-associated protein Alp7): mia1-1-300 (partial_amino_acid_deletion, Not assayed or wild type, Other) PMID:19879140
- dis1 (TOG/XMAP215 microtubule plus end tracking polymerase Dis1): dis1-Kpn (partial_amino_acid_deletion, Not assayed or wild type, gel electrophoresis) PMID:9078390; dis1-C (partial_amino_acid_deletion, Not assayed or wild type, gel electrophoresis) PMID:9078390; dis1-Bam/Spe (partial_amino_acid_deletion, Not assayed or wild type, gel electrophoresis) PMID:9078390; 2 more
- tea2 (kinesin family plus-end directed microtubule motor Tea2): tea2-M (partial_amino_acid_deletion, Not assayed or wild type, Co-immunoprecipitation experiment) PMID:15665379
